Organism: Mus musculus
Source: miEAA, NPInter mature

microRNAs (26):
mmu-miR-495-3p, mmu-miR-150-3p, mmu-miR-669i, mmu-miR-142a-3p, mmu-miR-448-3p, mmu-miR-369-3p, mmu-miR-302d-3p, mmu-miR-324-3p, mmu-miR-410-3p, mmu-miR-669j, mmu-miR-9-3p, mmu-miR-302c-3p, mmu-miR-330-3p, mmu-miR-465c-3p, mmu-miR-302b-3p, mmu-miR-302a-3p, mmu-miR-294-3p, mmu-miR-295-3p, mmu-miR-291a-3p, mmu-miR-465a-3p, mmu-miR-1960, mmu-miR-494-3p, mmu-miR-465b-3p, mmu-miR-1192, mmu-miR-759,
mmu-miR-7a-1-3p

microRNA set: Cep55
